Category: Transcription: chromatin modification: NURF
Species: Caenorhabditis elegans
Database: WormCat

Genes (1):
- nurf-1 (Bromo domain-containing protein;Bromodomain-containing protein;DDT domain-containing protein;Nucleosome-remodeling factor subunit NURF301;Nucleosome-remodeling factor subunit NURF301-like)
